cholesterol transfer activity
Mus musculus, Gene Ontology annotations

Removes cholesterol from a membrane or a monolayer lipid particle, transports it through the aqueous phase while protected in a hydrophobic pocket, and brings it to an acceptor membrane or lipid particle.

Identifier: GO:0120020
Synonyms: cholesterol carrier activity
Parent terms: is a sterol transfer activity
Child terms with annotated genes: phosphatidylinositol-4-phosphate-cholesterol exchange activity (1)
Aspect: molecular function
Evidence codes: IBA biological aspect of ancestor; IDA direct assay; IEA electronic annotation; IMP mutant phenotype; ISO sequence orthology; ISS sequence or structural similarity

Genes annotated directly (24):
- Abcg5 (ATP binding cassette subfamily G member 5): contributes to, IMP PMID:14504269; IBA; IEA; ISO
- Apoa2 (apolipoprotein A-II): contributes to, IEA; ISO | enables, ISO
- Gramd1c (GRAM domain containing 1C): enables, IDA PMID:30220461; IBA; IEA
- Pltp (phospholipid transfer protein): enables, IMP PMID:10079112
- Apoa1 (apolipoprotein A-I): contributes to, IEA; ISO | enables, IDA PMID:15269218; IBA; ISO; IEA
- Gramd1b (GRAM domain containing 1B): enables, IMP PMID:30220461; IBA; IEA; ISO
- Gramd1a (GRAM domain containing 1A): enables, IMP PMID:30220461; IBA; IEA
- Osbpl2 (oxysterol binding protein-like 2): enables, ISS; IEA; ISO
- Stard3 (StAR related lipid transfer domain containing 3): enables, IEA; ISS; ISO
- Stard5 (StAR related lipid transfer domain containing 5): enables, IBA; IEA; ISO
- Abca1 (ATP-binding cassette, sub-family A member 1): enables, IDA PMID:15520449; IMP (occurs in peritoneal macrophage) PMID:15520449; IEA; ISO
- Star (steroidogenic acute regulatory protein): enables, IMP PMID:9326645; IEA; ISS; ISO; 1 more
- Tspo (translocator protein): enables, IDA (occurs in mitochondrial outer membrane) PMID:19552401
- Mttp (microsomal triglyceride transfer protein): enables, IDA PMID:15897609; ISO; IEA
- Apoa4 (apolipoprotein A-IV): enables, IBA; IEA; ISO
- Apoe (apolipoprotein E): enables, IDA PMID:15269218; IBA
- Npc1 (NPC intracellular cholesterol transporter 1): enables, ISS; IEA; ISO
- Apoa5 (apolipoprotein A-V): enables, IBA
- Abcg1 (ATP binding cassette subfamily G member 1): enables, IEA; ISO
- Apob (apolipoprotein B): enables, IBA; IEA; ISO
- Npc2 (NPC intracellular cholesterol transporter 2): enables, IEA; ISO
- Scp2 (sterol carrier protein 2, liver): enables, ISO; ISS
- Abcg8 (ATP binding cassette subfamily G member 8): contributes to, IMP PMID:14504269; IBA; ISO
- Stard4 (StAR related lipid transfer domain containing 4): enables, IBA; ISO

Further genes annotated to more specific terms (1):
- Osbp (oxysterol binding protein)
